Organism: Candida albicans SC5314
Source: Gene Ontology annotations
Aspect: molecular function
Evidence codes: ISA sequence alignment

Genes annotated directly (1):
- SPO11 (Spo11p): enables, ISA PMID:18462019

Further genes annotated to more specific terms (3):
- CAALFM_C500230CA (endonuclease)
- CAALFM_C600540WA (uncharacterized protein)
- CCE1 (cruciform cutting endonuclease)

GO term: DNA endonuclease activity, producing 3'-phosphomonoesters
Catalysis of the hydrolysis of ester linkages within deoxyribonucleic acids by creating internal breaks to yield 3'-phosphomonoesters.
Identifier: GO:0016889
Synonyms: endodeoxyribonuclease activity, producing 3'-phosphomonoesters; endodeoxyribonuclease activity, producing other than 5'-phosphomonoesters
Parent terms: is a DNA endonuclease activity; is a hydrolase activity, acting on ester bonds
Child terms with annotated genes: crossover junction DNA endonuclease activity (3)
